Organism: Xenopus laevis
Source: Gene Ontology annotations
Aspect: molecular function
Evidence codes: IEA electronic annotation; ISS sequence or structural similarity

Genes annotated directly (6):
- ccdc47.S (coiled-coil domain containing 47 S homeolog): enables, ISS
- cdc123.S (cell division cycle 123 S homeolog): enables, ISS
- hspe1.L (heat shock protein family E (Hsp10) member 1 L homeolog): enables, IEA
- hspe1.S (heat shock protein family E (Hsp10) member 1 S homeolog): enables, IEA
- ric8a.S (RIC8 guanine nucleotide exchange factor A S homeolog): enables, ISS
- wdr83os.L (WD repeat domain 83 opposite strand L homeolog): enables, IEA

Further genes annotated to more specific terms (24):
tcp1.S, cct7.S, cct2.L, cct5.S, hsp90ab1.S, hspd1.S, cct8.L, tcp1.L, cct6a.S, cct4.S, trap1.L, cct7.L, hsp90aa1.L, hspd1.L, hsp90b1.L, cct6a.L, cct3.S, cct8.S, cct4.L, clpx.S, clpx.L, cct2.S, trap1.S, hsp90b1.S

GO term: protein folding chaperone
Binding to a protein or a protein-containing complex to assist the protein folding process.
Identifier: GO:0044183
Synonyms: protein binding involved in protein folding
Parent terms: is a molecular_function
Child terms with annotated genes: ATP-dependent protein folding chaperone (24)
